Organism: Homo sapiens
Source: Harmonizome dataset HMDB Metabolites of Enzymes
Set type: metabolite
Association: protein-metabolite associations by manual literature curation
Measurement: association by literature curation

Genes (77):
- ARFGAP1 (ARF GTPase activating protein 1)
- ATP8B4 (ATPase phospholipid transporting 8B4 (putative))
- PITPNM2 (phosphatidylinositol transfer protein membrane associated 2)
- PLA2G1B (phospholipase A2 group IB)
- ATP10A (ATPase phospholipid transporting 10A (putative))
- ATP10B (ATPase phospholipid transporting 10B (putative))
- PCYT1B (phosphate cytidylyltransferase 1B, choline)
- APOA5 (apolipoprotein A5)
- PLB1 (phospholipase B1)
- CHKA (choline kinase alpha)
- BDH1 (3-hydroxybutyrate dehydrogenase 1)
- CEPT1 (choline/ethanolamine phosphotransferase 1)
- ATP9A (ATPase phospholipid transporting 9A)
- PEBP4 (phosphatidylethanolamine binding protein 4)
- ATP11C (ATPase phospholipid transporting 11C (ATP11C blood group))
- ATP8B2 (ATPase phospholipid transporting 8B2)
- PTDSS1 (phosphatidylserine synthase 1)
- PITPNM1 (phosphatidylinositol transfer protein membrane associated 1)
- ATP8A1 (ATPase phospholipid transporting 8A1)
- PLSCR5 (phospholipid scramblase family member 5)
- PEBP1 (phosphatidylethanolamine binding protein 1)
- PLSCR2 (phospholipid scramblase 2)
- PLA2G2F (phospholipase A2 group IIF)
- LRAT (lecithin retinol acyltransferase)
- PLA2G12A (phospholipase A2 group XIIA)
- SGMS2 (sphingomyelin synthase 2)
- LYPLA1 (lysophospholipase 1)
- PITPNM3 (PITPNM family member 3)
- LYPLA2 (lysophospholipase 2)
- PCTP (phosphatidylcholine transfer protein)
- ATP11B (ATPase phospholipid transporting 11B (putative))
- PEMT (phosphatidylethanolamine N-methyltransferase)
- PLTP (phospholipid transfer protein)
- PLA2G4D (phospholipase A2 group IVD)
- PLD2 (phospholipase D2)
- ATP8B1 (ATPase phospholipid transporting 8B1)
- SGMS1 (sphingomyelin synthase 1)
- PLCD3 (phospholipase C delta 3)
- CHPT1 (choline phosphotransferase 1)
- PITPNB (phosphatidylinositol transfer protein beta)
- PLD1 (phospholipase D1)
- ATP8B3 (ATPase phospholipid transporting 8B3)
- LCAT (lecithin-cholesterol acyltransferase)
- SCGB1A1 (secretoglobin family 1A member 1)
- PLSCR4 (phospholipid scramblase 4)
- PLA2G5 (phospholipase A2 group V)
- PLA2G10 (phospholipase A2 group X)
- PLD3 (phospholipase D family member 3)
- PLA2G4B (phospholipase A2 group IVB)
- MOGAT2 (monoacylglycerol O-acyltransferase 2)
- LPCAT3 (lysophosphatidylcholine acyltransferase 3)
- PCYT1A (phosphate cytidylyltransferase 1A, choline)
- PLA2G4F (phospholipase A2 group IVF)
- PLA2G3 (phospholipase A2 group III)
- PLD4 (phospholipase D family member 4)
- PNPLA6 (patatin like domain 6, lysophospholipase)
- ATP10D (ATPase phospholipid transporting 10D (putative))
- LPCAT2 (lysophosphatidylcholine acyltransferase 2)
- PLA2G4C (phospholipase A2 group IVC)
- PLA2G4A (phospholipase A2 group IVA)
- PLA2G2A (phospholipase A2 group IIA)
- LPCAT1 (lysophosphatidylcholine acyltransferase 1)
- CLC (Charcot-Leyden crystal galectin)
- ABCB4 (ATP binding cassette subfamily B member 4)
- PLA2G2C (phospholipase A2 group IIC)
- PLA2G2E (phospholipase A2 group IIE)
- PITPNA (phosphatidylinositol transfer protein alpha)
- PLSCR3 (phospholipid scramblase 3)
- PLA2G12B (phospholipase A2 group XIIB)
- PLD6 (phospholipase D family member 6)
- ATP11A (ATPase phospholipid transporting 11A)
- PLSCR1 (phospholipid scramblase 1)
- ATP8A2 (ATPase phospholipid transporting 8A2)
- PLA2G2D (phospholipase A2 group IID)
- PLA2G4E (phospholipase A2 group IVE)
- PLA2G15 (phospholipase A2 group XV)
- PLA2G6 (phospholipase A2 group VI)

Gene list: PC(18:3(6Z,9Z,12Z)/22:1(13Z))
Link: http://www.hmdb.ca/metabolites/HMDB08184
